Gene set: PMC4677459-NIHMS65392-supplement-Dataset1.xlsx-CMPD1 In Colo205-Unnamed 12 SOX9
Species: Homo sapiens
Database: Enrichr library Rummagene transcription factors
Study: PMC4677459
Set type: gene sets mined from supplementary tables of open-access papers
Resource: https://rummagene.com/

Genes (16):
- HIF1A (hypoxia inducible factor 1 subunit alpha)
- PAX5 (paired box 5)
- SRF (serum response factor)
- KLF6 (KLF transcription factor 6)
- FOXO3 (forkhead box O3)
- TBP (TATA-box binding protein)
- STAT3 (signal transducer and activator of transcription 3)
- JUN (Jun proto-oncogene, AP-1 transcription factor subunit)
- RXRA (retinoid X receptor alpha)
- PPARA (peroxisome proliferator activated receptor alpha)
- SP1 (Sp1 transcription factor)
- VDR (vitamin D receptor)
- PPARG (peroxisome proliferator activated receptor gamma)
- IRF2 (interferon regulatory factor 2)
- ARNT (aryl hydrocarbon receptor nuclear translocator)
- EPAS1 (endothelial PAS domain protein 1)
